# Btbd16

Organism: Mus musculus
Source: miEAA, miRTarBase mature

microRNAs (7):
- mmu-miR-128-3p
- mmu-miR-3057-3p
- mmu-miR-3078-5p
- mmu-miR-329-3p
- mmu-miR-362-3p
- mmu-miR-421-3p
- mmu-miR-742-3p
